pontocerebellar hypoplasia type 3
Homo sapiens, GenCC gene-disease validity submissions

Identifier: MONDO:0011948

Genes (1):
- PCLO (piccolo presynaptic cytomatrix protein): moderate (autosomal recessive, Ambry Genetics); strong (autosomal recessive, Labcorp Genetics (formerly Invitae)) PMID:20332206 PMID:25832664; supportive (autosomal recessive, Orphanet) PMID:25832664; moderate (autosomal recessive, PanelApp Australia) PMID:25832664
